KAT2A (lysine acetyltransferase 2A)
Homo sapiens, TFLink, small- and large-scale evidence

Targets (86):
AURKAIP1, BOLA1, C11orf68, C12orf57, CCDC80, CLASP1, COMMD1, COPS2, COQ8B, CSNK1D, CTNNA1, CUL4A, DDX39B, DNAH7, DNAJB4, DRAP1, DRC9, DVL3, E2F3, EFCAB7, EIF4G3, EPB41L3, ESYT1, FLOT1, GALK2,
GCDH, GNAS, H2AC12, H2AC20, H2BC21, H2BC5, HCFC1R1, HIF1AN, HNRNPA0, HUS1, ID2, ITGB3BP, KAT6A, KRT36, MBTPS2, MCOLN1, MED22, METTL9, MRPL17, MRPL48, MRPS12, NAIF1, NDUFS7, NDUFV3, NFAT5,
NFYB, PARP2, PCID2, PDE4D, PIGQ, POLDIP3, PPP1R8, RCC1, RNPS1, RPA3, RPL17, RPL17-C18orf32, RPL34, RPL35A, RPL38, RPL41, RPL6, RPL7A, RPS7, SARS2, SF3A3, SH3GL1, SLC25A25, SNRPB, SNX16,
SRI, STAT3, THOC6, TRIM69, TTI2, VANGL2, VMP1, VPS72, WDR74, ZBTB37, ZC3H10
